Organism: Mus musculus
Source: miEAA, GO Annotations indirect mature

microRNAs (15):
- mmu-miR-495-3p
- mmu-miR-672-3p
- mmu-miR-8118
- mmu-miR-669c-3p
- mmu-miR-467f
- mmu-miR-1950
- mmu-miR-124-3p
- mmu-miR-466q
- mmu-miR-216a-5p
- mmu-miR-216b-5p
- mmu-miR-7212-3p
- mmu-miR-298-5p
- mmu-miR-345-3p
- mmu-miR-709
- mmu-miR-466f-3p

microRNA set: tRNA processing (GO:0008033)
